# menaquinone biosynthetic process

Organism: Homo sapiens
Source: Gene Ontology annotations
Aspect: biological process
Evidence codes: IBA biological aspect of ancestor; IEA electronic annotation; IMP mutant phenotype

The chemical reactions and pathways resulting in the formation of any of the menaquinones. Structurally, menaquinones consist of a methylated naphthoquinone ring structure and side chains composed of a variable number of unsaturated isoprenoid residues. Menaquinones that have vitamin K activity and are known as vitamin K2.

Genes annotated directly (1):
- UBIAD1 (UbiA prenyltransferase domain containing 1): involved in, IMP PMID:23169578; IBA; IEA

Identifier: GO:0009234
Synonyms: menaquinone anabolism; menaquinone biosynthesis; menaquinone formation; menaquinone synthesis; menatetrenone biosynthesis; menatetrenone biosynthetic process
Parent terms: is a menaquinone metabolic process; is a ketone biosynthetic process
